# Metastatic Carcinoma

Organism: Homo sapiens
Source: DisGeNET, all sources
Class: Neoplastic Process

Score below 0.1, mostly text-mined (57):
- ATP2A3 (ATPase sarcoplasmic/endoplasmic reticulum Ca2+ transporting 3)
- BRAF (B-Raf proto-oncogene, serine/threonine kinase)
- ERBB2 (erb-b2 receptor tyrosine kinase 2)
- FOLH1 (folate hydrolase 1)
- EPCAM (epithelial cell adhesion molecule)
- NKX2-1 (NK2 homeobox 1)
- TTF1 (transcription termination factor 1)
- ACTB (actin beta)
- AR (androgen receptor)
- BRCA1 (BRCA1 DNA repair associated)
- CAV1 (caveolin 1)
- CEACAM5 (CEA cell adhesion molecule 5)
- CEACAM3 (CEA cell adhesion molecule 3)
- CEACAM7 (CEA cell adhesion molecule 7)
- CLU (clusterin)
- CCR6 (C-C motif chemokine receptor 6)
- EDN1 (endothelin 1)
- EGFR (epidermal growth factor receptor)
- FCGR3A (Fc gamma receptor IIIa)
- FCGR3B (Fc gamma receptor IIIb)
- FUS (FUS DNA/RNA binding protein)
- GATA1 (GATA binding protein 1)
- GLUL (glutamate-ammonia ligase)
- GSN (gelsolin)
- HP (haptoglobin)
- IL2 (interleukin 2)
- KRAS (KRas proto-oncogene, GTPase)
- MCAM (melanoma cell adhesion molecule)
- SCGB2A2 (secretoglobin family 2A member 2)
- NRAS (NRAS proto-oncogene, GTPase)
- PGR (progesterone receptor)
- PIP (prolactin induced protein)
- PLA2G1B (phospholipase A2 group IB)
- PLA2G2A (phospholipase A2 group IIA)
- MAP2K7 (mitogen-activated protein kinase kinase 7)
- PSG2 (pregnancy specific beta-1-glycoprotein 2)
- RAB27A (RAB27A, member RAS oncogene family)
- SOX10 (SRY-box transcription factor 10)
- TFCP2 (transcription factor CP2)
- TFRC (transferrin receptor)
- TGFB1 (transforming growth factor beta 1)
- TNXB (tenascin XB)
- TP53 (tumor protein p53)
- VIM (vimentin)
- PLA2G6 (phospholipase A2 group VI)
- TNFSF10 (TNF superfamily member 10)
- TNFRSF10D (TNF receptor superfamily member 10d)
- BTG3 (BTG anti-proliferation factor 3)
- SATB2 (SATB homeobox 2)
- BRD4 (bromodomain containing 4)
- BRMS1 (BRMS1 transcriptional repressor and anoikis regulator)
- CD274 (CD274 molecule)
- AHSP (alpha hemoglobin stabilizing protein)
- ING5 (inhibitor of growth family member 5)
- MUC16 (mucin 16, cell surface associated)
- NUTM1 (NUT midline carcinoma family member 1)
- MIR17 (microRNA 17)

UMLS: C1384494
